Organism: Homo sapiens
Source: Enrichr library DSigDB
Set type: genes related to a drug: targets, kinase assay hits, perturbation signatures and literature links
Resource: http://tanlab.ucdenver.edu/DSigDB/DSigDBv1.0/

Genes (20):
ABCB1, AHR, AR, CYP19A1, CYP1A1, CYP1A2, CYP2C19, CYP2C9, CYP51A1, ESR1, HSP90AA1, MIR1246, MIR20B, MIR363, MIR574, NFE2L2, NR1I2, PTPN22, RARA, VDR

Gene set: PROPICONAZOLE CTD 00002045
